# OSBPL8

Organism: Homo sapiens
Source: miEAA, miRTarBase mature

microRNAs (21):
hsa-miR-124-3p, hsa-miR-132-3p, hsa-miR-143-3p, hsa-miR-149-5p, hsa-miR-181b-5p, hsa-miR-183-3p, hsa-miR-192-5p, hsa-miR-215-5p, hsa-miR-302c-3p, hsa-miR-30a-5p, hsa-miR-32-5p, hsa-miR-375-3p, hsa-miR-412-3p, hsa-miR-4452, hsa-miR-4473, hsa-miR-4536-5p, hsa-miR-512-3p, hsa-miR-520f-3p, hsa-miR-636, hsa-miR-7-5p, hsa-miR-92a-3p
